Organism: Homo sapiens
Source: Harmonizome dataset Reactome Pathways
Set type: pathway
Association: protein-pathway associations from curated pathways
Measurement: association by literature curation

Genes (21):
ANAPC1, ANAPC10, ANAPC11, ANAPC2, ANAPC4, ANAPC5, ANAPC7, CCNB1, CDC16, CDC20, CDC23, CDC26, CDC27, CDK1, RPS27A, UBA52, UBB, UBC, UBE2C, UBE2D1, UBE2E1

Gene list: APC/C:Cdc20 mediated degradation of Cyclin B
Link: http://www.reactome.org/PathwayBrowser/#/R-HSA-174048
